Gene set: Methylphenidate
Species: Homo sapiens
Database: Enrichr library PhenGenI Association 2021
Set type: genes mapped to variants associated with a trait
Resource: https://www.ncbi.nlm.nih.gov/gap/phegeni

Genes (9):
SQOR, TUSC7, FGF14, MARK2, RASGRF2, PTCD3, SEMA6D, MIR4447, ST6GAL1
